Organism: Homo sapiens
Source: Alliance of Genome Resources disease annotations
Evidence codes: IAGP association of genotype and phenotype; IEA electronic annotation

Associated genes (2):
- GATA3 (GATA binding protein 3): implicated via orthology, IEA based on gata3 (Dre)
- TBCE (tubulin folding cofactor E): implicated, IAGP | implicated via orthology, IEA based on Tbce (Dme)

Disease: hypoparathyroidism-retardation-dysmorphism syndrome
A syndrome characterized by permanent parathyroid hormone (PTH) deficiency, hypocalcemia, hyperphosphatemia, facial anomalies, and psychomotor retardation that has material basis in homozygous or compound heterozygous mutation in the TBCE gene on chromosome 1q42.3.
Identifier: DOID:0060348
Synonyms: congenital hypoparathyroidism associated with dysmorphism, growth retardation, and developmental delay; HRDS; HRD syndrome; Hypoparathyroidism with short stature, mental retardation, and seizures; Sanjad-Sakati syndrome
Parent terms: is a autosomal recessive disease; is a intellectual disability; is a hypoparathyroidism; is a visual epilepsy; is a syndrome; is a osteochondrodysplasia; is a Growth Disorders; is a Multiple Abnormalities
